Disease: developmental and epileptic encephalopathy 67
Species: Caenorhabditis elegans
Database: Alliance of Genome Resources disease annotations
Description: A developmental and epileptic encephalopathy characterized by onset in the first months of lifes of seizures, global developmental delay with impaired motor and intellectual development, poor or absent speech, movement disorders, and stereotypic or autistic behavior that has material basis in heterozygous mutation in the CUX2 gene on chromosome 12q24.11-q24.12.
Identifier: DOID:0112203
Synonyms: CUX2-related condition; DEE67; early infantile epileptic encephalopathy 67; EIEE67
Parent terms: is a early infantile epileptic encephalopathy; is a autosomal dominant disease; is a developmental and epileptic encephalopathy
Evidence codes: IEA electronic annotation

Associated genes (1):
- cone-1 (Protein CASP): implicated via orthology, IEA based on CUX2 (Hsa)
